Organism: Saccharomyces cerevisiae S288C
Source: Saccharomyces Genome Database phenotype annotations

Genes whose perturbation gives this phenotype (1):
- PDR5 (ATP-binding cassette multidrug transporter PDR5): null, classical genetics PMID:25019981

Phenotype: resistance to chemicals: decreased (dodecyl(triphenyl)phosphonium)
Parent terms: is a resistance to chemicals: decreased
